# positive regulation of MAP kinase activity (GO:0043406)

Organism: Drosophila melanogaster
Source: FlyEnrichr library GO Biological Process GeneRIF
Set type: genes linked to the term through PubMed papers that mention both

Genes (10):
43510, CrebA, cv-2, E(spl)m8-HLH, egr, N, nmo, spen, wg, zen
